pontocerebellar hypoplasia
Drosophila melanogaster, Alliance of Genome Resources disease annotations

A neurodegenerative disease that is characterized by underdevelopment of the pons and cerebellum.

Identifier: DOID:0060264
Synonyms: congenital pontocerebellar hypoplasia; PCH; PONTONEOCEREBELLAR HYPOPLASIA
Parent terms: is a neurodegenerative disease; is a cerebellar disease
Child terms with annotated genes: pontocerebellar hypoplasia type 4 (1); pontocerebellar hypoplasia type 5 (1); pontocerebellar hypoplasia type 6 (1); pontocerebellar hypoplasia type 9 (1); pontocerebellar hypoplasia type 10 (1); neonatal lethal pontocerebellar hypoplasia, hypotonia, and respiratory insufficiency syndrome (1); pontocerebellar hypoplasia type 1 (6); pontocerebellar hypoplasia type 11 (1); pontocerebellar hypoplasia type 14 (1); pontocerebellar hypoplasia type 15 (1); pontocerebellar hypoplasia type 12 (1); pontocerebellar hypoplasia type 2 (5); pontocerebellar hypoplasia type 13 (1); pontocerebellar hypoplasia type 16 (2)
Evidence codes: IEA electronic annotation

Associated genes (4):
- AMPdeam (AMP deaminase): implicated via orthology, IEA based on AMD1 (Sce)
- cbc (crowded by cid): implicated via orthology, IEA based on CLP1 (Sce)
- Prdm13 (PR/SET domain 13): implicated via orthology, IEA based on PRDM13 (Hsa)
- TBC1D23 (TBC1 domain family member 23): implicated via orthology, IEA based on tbc1d23 (Dre)

Further genes annotated to more specific terms (19):
- ArgRS-m (Arginyl-tRNA synthetase, mitochondrial)
- ball (ballchen)
- bor (belphegor)
- CG6015 (uncharacterized protein)
- Csl4 (Csl4)
- Cypl (Cyclophilin-like)
- Mipp1 (Multiple inositol polyphosphate phosphatase 1)
- Mipp2 (Multiple inositol polyphosphate phosphatase 2)
- Ppat-Dpck (Bifunctional Phosphopantetheine adenylyltransferase - Dephospho-CoA kinase)
- Rrp40 (Ribosomal RNA processing 40)
- Rrp45 (Rrp45)
- SecS (Sec synthetase)
- Slc25A46a (Solute carrier family 25 member 46a)
- Slc25A46b (Solute carrier family 25 member 46b)
- Tsen2 (tRNA splicing endonuclease subunit 2)
- Tsen34 (tRNA splicing endonuclease subunit 34)
- Tsen54 (tRNA splicing endonuclease subunit 54)
- Vps51 (Vacuolar protein sorting 51)
- Vps53 (Vacuolar protein sorting 53)
